# typhoid fever

Organism: Rattus norvegicus
Source: Alliance of Genome Resources disease annotations
Evidence codes: IEA electronic annotation

A primary bacterial infectious disease that is a communicable systemic illness, has material basis in Salmonella enterica subsp enterica serovar Typhi, which is transmitted by ingestion of food or water contaminated with the feces of an infected person. The infection has symptom fever, has symptom diarrhea, has symptom prostration, has symptom headache, has symptom splenomegaly, has symptom liver enlargement, has symptom eruption of rose-colored spots, and has symptom leukopenia.

Associated genes (7):
- RT1-B (RT1 class II, locus B): implicated via orthology, IEA based on HLA-DQB1 (Hsa)
- Cftr (CF transmembrane conductance regulator): implicated via orthology, IEA based on CFTR (Hsa)
- RT1-Bb (RT1 class II, locus Bb): implicated via orthology, IEA based on HLA-DQB1 (Hsa)
- RT1-Db1 (RT1 class II, locus Db1): implicated via orthology, IEA based on HLA-DRB1 (Hsa)
- Lta (lymphotoxin alpha): implicated via orthology, IEA based on LTA (Hsa)
- RT1-Db2 (RT1 class II, locus Db2): implicated via orthology, IEA based on HLA-DRB1 (Hsa)
- Tnf (tumor necrosis factor): implicated via orthology, IEA based on TNF (Hsa)

Identifier: DOID:13258
Synonyms: Abdominal Typhus; Enteric Fever; enteric fevers; Typhoid; Typhoid Fevers; typhoids
Parent terms: is a salmonellosis
